SYT1
Homo sapiens, miEAA, miRTarBase mature

microRNAs (21):
- hsa-miR-8064
- hsa-let-7f-5p
- hsa-let-7i-5p
- hsa-miR-4500
- hsa-miR-711
- hsa-let-7b-5p
- hsa-miR-98-5p
- hsa-miR-7162-3p
- hsa-miR-202-3p
- hsa-miR-34a-5p
- hsa-let-7e-5p
- hsa-miR-4458
- hsa-miR-5683
- hsa-miR-8485
- hsa-let-7d-5p
- hsa-miR-335-5p
- hsa-let-7g-5p
- hsa-let-7a-5p
- hsa-let-7c-5p
- hsa-miR-4699-3p
- hsa-miR-4678
